# PBRM1 human tf ARCHS4 coexpression

Organism: Homo sapiens
Source: Enrichr library ARCHS4 TFs Coexp
Set type: genes whose expression correlates most with the named gene across public RNA-seq samples
Resource: http://amp.pharm.mssm.edu/archs4

Genes (299):
ZBTB10, TDRD3, DOCK7, CLASP1, CELF1, BAZ1B, THSD7A, PCDHA4, SETD2, TENM4, PHIP, SFT2D2, ZNF326, TNKS, SYT14, CEP350, NUFIP2, MYCBP2, PDE7A, FER, TOP2B, ZSWIM6, RSF1, SOX11, RFX7,
RPAP2, SF3B1, PTPRD, ELAVL4, HP1BP3, PPP2R3A, TUBA1A, HNRNPR, RP11-641C17.4, MKI67, CEP78, ZMYM4, BRAF, FRYL, PIK3R3, ZKSCAN2, MKLN1, PHF21B, ZNF197, MACF1, MEX3C, ZNF532, RIF1, NINL, NSD3,
ANKRD36, SPAG9, PIK3C2A, ZEB2, USP34, KDM5B, SMG1, PPP2R5E, SMC2, DNAJC7, KIAA1328, PIK3C3, ATAD2B, AKAP9, ZFHX4, KIAA1549, MDM4, ATCAY, AC007906.1, NSUN6, MAP1B, MGA, DCAF16, BLTP1, MIB1,
CPLANE1, ZNF608, SON, CHD8, SFPQ, SHPRH, RANBP2, CCDC14, LRRTM2, SLC4A7, VIRMA, UBXN7, BAZ2B, PRKDC, TXNL4A, FAM13B, VN1R7P, ARID1B, ZNF407, ZNF8, VPS13B, TOPBP1, PDCD7, BOD1L1, IREB2,
NSD2, BPTF, SMARCA5, UBR5, SESN3, ZNF24, EPC1, LTN1, XPR1, EIF4G3, PLEKHA8, C2CD5, IPO9, RBM6, LRRC27, ZNF714, MMS22L, TP53BP1, SPIN1, YLPM1, H2BC16P, LRRC49, BCL11B, KIF3A, KANSL1,
U2SURP, RP5-828K20.1, RBFOX2, CTTNBP2NL, ATRX, PNISR, NIPBL, VPS13C, HMGN1P4, GTF2I, ODF2L, STAU2, USP37, CHD9, GPC2, TUBB2B, ARID1A, BCLAF3, TPR, TTC3, KMT2C, KAT6B, AP000769.1, RP11-312B8.2, AFDN,
GRIP1, DDX17, MTMR9, SBNO1, ASXL3, NREP, PTPRG, CHD1, N4BP2, HDAC2, NCAM1, FNBP1L, SETBP1, DHX36, SYNE2, NSD1, QSER1, TMPO, ZNF860, UTP14C, CKAP5, UBAP1L, ARID4B, ZBTB37, PCNX4,
ZNF462, ASPM, SMARCAD1, TNPO1, PBX1, ZDHHC17, SACS, MED13, APC, ZNF320, SMAD2, STRBP, BCL11A, ZNF704, SECISBP2, ATF7IP, NCOA6, ARFGEF1, SLC44A5, TAOK1, ZNF460, KMT5B, MSANTD3-TMEFF1, SRSF11, FKBP4P1,
AFF2, KAT6A, DPYSL2, KMT2A, PAK3, ZNF292, MCM8, RBBP4, GPATCH8, PARD3B, CREB1, INTU, JMJD1C, KIAA0586, ZBED4, ZNF519, ZNF527, MYH10, PIKFYVE, MAP2, MYEF2, VEZT, POU3F2, BIRC6, ROBO1,
DICER1, MMP16, MED13L, MLLT11, HERC1, ANKRD12, SMC3, SOX4, PRR14L, RPRD2, DDX6, CBL, CEP170, AGO3, FZD3, RGS17, BICD1, KIDINS220, USP24, TIA1, RP11-726G23.12, SMARCC1, SCN3A, UTRN, ANKRD50,
RASAL2, CHD7, ST8SIA2, POU2F1, UBN2, FRMD4A, GSK3B, DNM1L, RP11-102M11.1, RP11-456J20.1, UBE3A, MYO9A, REV3L, AUTS2, MTF2, PDS5B, TCF4, MAPK8, ZC2HC1A, FAT4, DCX, EP300, BDP1, DCC, GATAD2B,
DACT1, NOVA1, SNX13, STMN1, ACVR2B, MAP4K4, PGAP1, CBX5, NCOR1, ARHGAP21, ROCK1, WDFY3, RUNX1T1, ZNF518B, MBD5, EPC2, TUT4, HELZ, SRGAP1, BCLAF1, KLHL9, RUFY3, PHF3, CCP110
